Organism: Homo sapiens
Source: miEAA, miRWalk GO mature

microRNAs (153):
hsa-let-7a-5p, hsa-let-7b-5p, hsa-let-7c-5p, hsa-let-7d-5p, hsa-let-7e-5p, hsa-miR-1-3p, hsa-miR-101-3p, hsa-miR-103a-3p, hsa-miR-106a-5p, hsa-miR-106b-5p, hsa-miR-107, hsa-miR-10a-5p, hsa-miR-10b-5p, hsa-miR-1180-3p, hsa-miR-1226-3p, hsa-miR-1229-3p, hsa-miR-124-3p, hsa-miR-125a-5p, hsa-miR-125b-5p, hsa-miR-126-3p, hsa-miR-128-3p, hsa-miR-1296-5p, hsa-miR-1301-3p, hsa-miR-130a-3p, hsa-miR-130b-5p,
hsa-miR-132-3p, hsa-miR-133a-3p, hsa-miR-134-5p, hsa-miR-135b-5p, hsa-miR-137-3p, hsa-miR-140-5p, hsa-miR-143-3p, hsa-miR-145-5p, hsa-miR-146b-5p, hsa-miR-147a, hsa-miR-149-3p, hsa-miR-149-5p, hsa-miR-150-5p, hsa-miR-153-3p, hsa-miR-155-5p, hsa-miR-15a-5p, hsa-miR-15b-5p, hsa-miR-16-5p, hsa-miR-17-5p, hsa-miR-181a-5p, hsa-miR-181b-5p, hsa-miR-183-5p, hsa-miR-185-5p, hsa-miR-186-5p, hsa-miR-18a-3p,
hsa-miR-18a-5p, hsa-miR-192-5p, hsa-miR-193b-3p, hsa-miR-195-5p, hsa-miR-197-3p, hsa-miR-199a-3p, hsa-miR-19a-3p, hsa-miR-200b-3p, hsa-miR-200c-3p, hsa-miR-203a-3p, hsa-miR-205-5p, hsa-miR-20a-3p, hsa-miR-20a-5p, hsa-miR-20b-5p, hsa-miR-21-5p, hsa-miR-214-3p, hsa-miR-215-5p, hsa-miR-216a-5p, hsa-miR-216b-5p, hsa-miR-218-5p, hsa-miR-22-3p, hsa-miR-221-3p, hsa-miR-23b-3p, hsa-miR-24-3p, hsa-miR-25-3p,
hsa-miR-26b-5p, hsa-miR-296-3p, hsa-miR-29a-3p, hsa-miR-29b-3p, hsa-miR-29c-3p, hsa-miR-302a-3p, hsa-miR-302b-3p, hsa-miR-302c-3p, hsa-miR-302d-3p, hsa-miR-30a-3p, hsa-miR-30a-5p, hsa-miR-30b-5p, hsa-miR-30c-5p, hsa-miR-30d-5p, hsa-miR-320a-3p, hsa-miR-324-3p, hsa-miR-324-5p, hsa-miR-326, hsa-mir-328, hsa-miR-328-3p, hsa-miR-330-3p, hsa-miR-330-5p, hsa-miR-331-3p, hsa-miR-335-5p, hsa-miR-337-3p,
hsa-miR-339-5p, hsa-miR-346, hsa-miR-34a-3p, hsa-miR-34a-5p, hsa-miR-34b-3p, hsa-miR-34b-5p, hsa-miR-361-5p, hsa-miR-372-3p, hsa-miR-373-3p, hsa-miR-375-3p, hsa-miR-378a-3p, hsa-miR-378a-5p, hsa-miR-383-5p, hsa-miR-421, hsa-miR-423-3p, hsa-miR-423-5p, hsa-miR-424-5p, hsa-miR-425-3p, hsa-miR-425-5p, hsa-miR-429, hsa-miR-451a, hsa-miR-484, hsa-miR-501-5p, hsa-miR-503-5p, hsa-miR-504-5p,
hsa-miR-505-3p, hsa-miR-505-5p, hsa-mir-520c, hsa-miR-520c-3p, hsa-miR-520g-3p, hsa-miR-520h, hsa-miR-542-3p, hsa-miR-550a-3p, hsa-miR-608, hsa-miR-615-3p, hsa-miR-629-3p, hsa-miR-652-3p, hsa-miR-671-5p, hsa-miR-7-5p, hsa-miR-708-5p, hsa-miR-744-5p, hsa-miR-760, hsa-miR-877-3p, hsa-miR-9-5p, hsa-miR-92a-3p, hsa-miR-92b-3p, hsa-miR-92b-5p, hsa-miR-93-3p, hsa-miR-93-5p, hsa-miR-940,
hsa-miR-96-5p, hsa-miR-98-5p, hsa-miR-99a-5p

microRNA set: GO0043154 negative regulation of cysteine type endopeptidase activity involved in apoptotic process
